syndromic X-linked intellectual disability type 10
Xenopus tropicalis, Alliance of Genome Resources disease annotations

A syndromic X-linked intellectual disability characterized by mild intellectual deficit associated with choreoathetosis and abnormal behaviour that has material basis in mutation in the HSD17B10 gene on chromosome Xp11.22.

Identifier: DOID:0060810
Synonyms: 17beta-hydroxysteroid dehydrogenase type 10 deficiency; 17-Beta-Hydroxysteroid Dehydrogenase X Deficiency; 2-Methyl-3-Hydroxybutyric Aciduria; 2-Methyl-3-Hydroxybutyryl-CoA Dehydrogenase Deficiency; 3-Hydroxy-2-Methylbutyryl-CoA Dehydrogenase Deficiency; 3-Hydroxyacyl-CoA Dehydrogenase II Deficiency
Parent terms: is a syndromic X-linked intellectual disability; is a lipid metabolism disorder; is a Dyskinesias
Evidence codes: IEA electronic annotation

Associated genes (1):
- hsd17b10 (hydroxysteroid (17-beta) dehydrogenase 10): implicated via orthology, IEA based on HSD17B10 (Hsa), scu (Dme)
